Organism: Homo sapiens
Source: miEAA, miRTarBase mature

microRNAs (3):
hsa-let-7e-5p, hsa-miR-320a-3p, hsa-miR-671-5p

microRNA set: NDUFA3
